Gene set: Artery - Coronary Male 30-39
Species: Homo sapiens
Database: Enrichr library GTEx Tissues V8 2023
Set type: genes expressed above or below average in a tissue or tissue sample
Resource: https://gtexportal.org/home/

Up-regulated or higher (100):
MYOCD, MEDAG, ANTXR1, EDNRA, PTGIR, PKIG, SPRY4, IGFBP7, PRDM16, HAPLN3, PRKG1, MYO1D, EOGT, INHBA, DUXA, ARL4AP5, MFGE8, FRY, CMKLR1, FOXC2, NTRK3, FOXS1, CPED1, ATF3, C1QTNF2,
WFDC1, AEBP1, LTBP4, PLAC9, SMIM10, NTF3, FMOD, MINDY4, TBX18, MKX, CHST3, TGM2, SULF1, IZUMO1R, FBLIM1, MAP3K7CL, ID4, LRRC32, TRABD2B, TM4SF1, PAWR, HAPLN1, COL4A1, IL33, ECM2,
JAG1, PDGFA, EFEMP1, PCDHB12, ST6GAL2, CCDC3, KCNA5, TIMP1, COL4A4, MTHFD1L, PCDHB7, MFAP4, C1QTNF1, MYH10, C11orf96, COL15A1, LTBP1, GLIS2, LHFPL1, ITGB3, MSC, KCNK17, CRIP1, FOXL1, BGN,
SLC4A7, EMILIN1, ASPN, S1PR3, PLA2G5, PCOLCE2, CPXM2, CHSY1, DACT1, OGN, GPR20, GEM, ART4, CFH, VCAN, THBS2, COL18A1, RASL11A, HEYL, KCNT2, PTGIS, CCL2, LRRC17, RNF180, PCDHB9
